# multivesicular body, internal vesicle lumen

Organism: Bos taurus
Source: Gene Ontology annotations
Aspect: cellular component
Evidence codes: IEA electronic annotation

The volume enclosed by the membrane of the multivesicular body internal vesicle.

Genes annotated directly (1):
- EGFR (epidermal growth factor receptor): located in, IEA

Identifier: GO:0097489
Parent terms: is a vesicle lumen; is a endosomal intralumenal vesicle lumen; part of multivesicular body, internal vesicle
